Organism: Homo sapiens
Source: PanglaoDB
Organ: Blood
Germ layer: Mesoderm

Canonical markers (24):
TFRC, PIEZO1, IGBP1, CFP, TAL1, KMT5A, TFR2, ITGB1, ENG, BPGM, EPOR, LRP8, CDH1, KIT, CD44, ETS1, CGA, LMNB1, WRN, USE1, GYPA, LMO2, GRSF1, GATA1

Other markers (2):
BCL11A KLF1

Cell type: Erythroblasts
